KRT1-related nonepidermolytic palmoplantar keratoderma
Rattus norvegicus, Alliance of Genome Resources disease annotations

A nonepidermolytic palmoplantar keratoderma that has material basis in heterozygous mutation in the KRT1 gene on chromosome 12q13.13.

Identifier: DOID:0070550
Synonyms: KRT1-related NEPPK
Parent terms: is a nonepidermolytic palmoplantar keratoderma
Evidence codes: IEA electronic annotation

Associated genes (1):
- Krt1 (keratin 1): implicated via orthology, IEA based on KRT1 (Hsa)
